electron-transferring-flavoprotein dehydrogenase activity (GO:0004174)
Homo sapiens, miEAA, GO Annotations indirect mature

microRNAs (70):
- hsa-miR-619-5p
- hsa-miR-4723-3p
- hsa-miR-577
- hsa-miR-6867-3p
- hsa-miR-16-5p
- hsa-miR-15b-5p
- hsa-miR-377-3p
- hsa-miR-5571-5p
- hsa-miR-6800-3p
- hsa-miR-6778-3p
- hsa-miR-342-3p
- hsa-miR-6506-5p
- hsa-miR-6727-3p
- hsa-miR-532-3p
- hsa-miR-4722-3p
- hsa-miR-498-5p
- hsa-miR-6757-3p
- hsa-miR-2116-3p
- hsa-miR-153-5p
- hsa-miR-6814-5p
- hsa-miR-3183
- hsa-miR-629-3p
- hsa-miR-329-3p
- hsa-miR-369-3p
- hsa-miR-3168
- hsa-miR-6873-3p
- hsa-miR-655-3p
- hsa-miR-1247-3p
- hsa-miR-1-3p
- hsa-miR-6845-3p
- hsa-miR-4713-5p
- hsa-miR-6735-3p
- hsa-miR-6829-3p
- hsa-miR-8485
- hsa-miR-4279
- hsa-miR-214-5p
- hsa-miR-211-3p
- hsa-miR-1224-3p
- hsa-miR-6787-3p
- hsa-miR-1976
- hsa-miR-3156-3p
- hsa-miR-148b-5p
- hsa-miR-603
- hsa-miR-7110-3p
- hsa-miR-4441
- hsa-miR-6874-3p
- hsa-miR-4270
- hsa-miR-5197-3p
- hsa-miR-5001-3p
- hsa-miR-374c-5p
- hsa-miR-6836-3p
- hsa-miR-188-3p
- hsa-miR-6817-3p
- hsa-miR-6791-3p
- hsa-miR-3185
- hsa-miR-6769b-3p
- hsa-miR-3941
- hsa-miR-1260a
- hsa-miR-5584-3p
- hsa-miR-6747-3p
- hsa-miR-6826-5p
- hsa-miR-3127-5p
- hsa-miR-6754-5p
- hsa-miR-875-5p
- hsa-miR-1260b
- hsa-miR-150-5p
- hsa-miR-5089-5p
- hsa-miR-362-3p
- hsa-miR-140-3p
- hsa-miR-4493
